negative regulation of chronic inflammatory response
Sus scrofa, Gene Ontology annotations

Any process that stops, prevents, or reduces the frequency, rate, or extent of a chronic inflammatory response.

Identifier: GO:0002677
Synonyms: down regulation of chronic inflammatory response; down-regulation of chronic inflammatory response; downregulation of chronic inflammatory response
Parent terms: is a regulation of chronic inflammatory response; is a negative regulation of inflammatory response
Regulates: negatively regulates chronic inflammatory response
Aspect: biological process
Evidence codes: IEA electronic annotation

Genes annotated directly (1):
- TNFAIP3 (TNF alpha induced protein 3): involved in, IEA
